Organism: Homo sapiens
Source: ChEA3 tissue library, lung
Content: genes co-expressed with the factor in samples of this tissue

Co-expressed genes (300):
ATF3, FOSB, ZFP36, FOS, EGR1, KLF4, NR4A1, JUNB, SLC25A25, RHOB, BTG2, TRIB1, KLF6, PIGA, HBEGF, ICAM4, GADD45B, EGR2, MYLIP, GARIN4, PPP1R15A, SOCS3, ETS2, NCOA7, CRTAC1,
CEBPD, JUND, CRY2, DUSP1, CSRNP1, NFKBIZ, TOB2, ARC, NXF1, PER1, IQCN, SLC19A2, CITED2, TMPRSS2, ITPKC, BCL6, C11orf96, ACADL, BRD2, LGI3, CXCL2, UBL3, LRIG1, TCIM, CACNA2D2,
SGMS2, ZFP36L1, SCNN1G, SFTPD, SDC4, DUOX1, PLA2G4F, SERTAD1, WIF1, GEM, RASL11A, BMP2, PELI1, IER2, TMEM125, EZR, USP54, MCL1, ELF3, DNAJA4, AGR3, ENTREP1, TAPT1, SCNN1B, RGS16,
ZFAND5, SGK1, KNDC1, MUC15, SIRT1, SLPI, CIMAP1B, MMP28, MTARC2, DUOXA1, TIPARP, SACK1E, MFSD2A, ABCA3, DLC1, SLC46A2, NEDD9, ATP2C2, SFTA3, RGCC, SELENBP1, MAFB, SLC15A2, KLF2, STEAP4,
EGR3, RRAD, ZC3H12A, LDLR, JMJD7-PLA2G4B, CLK1, DDX3Y, IL6R, ERRFI1, DUSP8, CCN1, GATA6, SEMA4A, HLF, ID4, LAMP3, FLRT3, CBX7, CXCL17, SFTPC, CYP4X1, RAB11FIP1, CASZ1, RASD1, OTUD1,
CFAP410, SUSD2, KLF9, SNX25, BAIAP2, PID1, TSPYL2, SPRY4, CYP2B7P, HSPD1P21, FAM20A, MRPL42P2, HSD17B6, FHDC1, BHLHE40, SLC27A3, PPP1R13B, IL20RA, LTO1P1, SECISBP2L, ICAM1, TMT1A, WSB1, SCGB1A1, ZMAT1,
PEBP4, ALOX15B, RNF145, HSPA1B, SFTPA1, FAAH, CPB2, CH25H, TP53INP2, C2, TPPP, CYB5A, DUSP6, NEIL1, IFT140, ATP12A, CMAHP, NR0B2, FEM1C, ACSS1, NAPSA, FAM184A, EPPIN-WFDC6, RALGDS, PRKCZ,
DNALI1, GRAMD2A, NSUN7, RP11-779O18.2, ELAPOR2, SFTPA2, PNRC2, CHKB, RP11-203P23.2, BTG3, ZNF385B, CFAP90, MAP6, GABARAPL1, RAB17, SLC26A9, TTC21A, CYTH1, CTSH, KLKB1, CALCOCO1, SLC39A8, STING1, TSPOAP1, ANKRD65,
IL34, RIPK1, KLF10, CYP4B1, SYBU, SUSD6, PIP5K1B, PPP1R10, LMTK1, FHIP1B, TMEM243, NR4A2, SRSF5, RFX2, HOXD1, GADD45G, ICAM5, TLE2, RAI2, GPD1L, NPR1, RASGRF1, SLC5A9, MEGF6, GSAP,
TP53BP2, GAS2L2, TNFRSF14, RND1, PLK3, AHCYL2, HEXIM1, PLXNA2, PPP1R14C, F11, SMAD7, STAT3, FBXW4, SYNDIG1L, GPRC5D, ZDHHC11B, ZNF204P, TXNDC11, RHOBTB2, SOCS2, TDRD10, TTLL3, ST6GALNAC2, IER5, LRRC4,
ECHDC2, YTHDC1, SELENOP, AMY2B, CFAP73, TMEM63B, TPPP3, ANKRD29, KLK11, SRF, LRRC36, AC254995.1, SIK1, CPAMD8, ALS2CL, HSPB8, ZSCAN18, RSRP1, B3GNT8, DNAJB1, KCNS3, PDZD2, NPNT, SDR16C5, NEDD4L,
CIRBP, SLCO4C1, TENT5B, LONRF1, PPP2R5A, CFAP44, CGNL1, TFCP2L1, FAM8A4P, C1orf21, BICDL2, MID1IP1, IRX2, NRBP2, FOXJ1, SLC34A2, RP11-949J7.8, CTSO, ARHGEF5, GOLGA2P10, ECRG4, RBBP6, CFAP91, CEBPA, OVOL1

Transcription factor: JUN (Jun proto-oncogene, AP-1 transcription factor subunit)
